U1 small nuclear ribonucleoprotein particle (U1)
Drosophila melanogaster, FlyBase gene groups

Identifier: FBgg0000521
Parent terms: subgroup of Spliceosomal small nuclear ribonucleoprotein particles (SNRNP)

Members (17):
- CG4119 (uncharacterized protein)
- Prp40 (pre-mRNA processing factor 40)
- SmB (Small ribonucleoprotein particle protein SmB)
- SmD1 (Small ribonucleoprotein particle protein SmD1)
- SmD2 (Small ribonucleoprotein particle protein SmD2)
- SmD3 (Small ribonucleoprotein particle protein SmD3)
- SmE (Small ribonucleoprotein particle protein SmE)
- SmF (Small ribonucleoprotein particle protein SmF)
- snf (sans fille)
- snRNA:U1:21D (small nuclear RNA U1 at 21D)
- snRNA:U1:82Eb (small nuclear RNA U1 at 82Eb)
- snRNA:U1:95Ca (small nuclear RNA U1 at 95C a)
- snRNA:U1:95Cb (small nuclear RNA U1 at 95C b)
- snRNA:U1:95Cc (small nuclear RNA U1 at 95C c)
- snRNP-U1-70K (small ribonucleoprotein particle U1 subunit 70K)
- snRNP-U1-C (small ribonucleoprotein particle U1 subunit C)
- SNRPG (Small nuclear ribonucleoprotein G)
